Organism: Drosophila melanogaster
Source: TFLink, small- and large-scale evidence

Targets (16):
- Actbeta (Activin-beta)
- beta'COP (Coat Protein (coatomer) beta')
- bowl (brother of odd with entrails limited)
- CG42445 (uncharacterized protein)
- CG5973 (uncharacterized protein)
- CG9302 (uncharacterized protein)
- ci (cubitus interruptus)
- Duox (Dual oxidase)
- eve (even skipped)
- fz4 (frizzled 4)
- hry (hairy)
- jdp (jdp)
- Kr (Kruppel)
- phtm (phantom)
- Ubx (Ultrabithorax)
- zfh2 (Zn finger homeodomain 2)

Transcription factor: kni (knirps)
